microRNA: rno-miR-299b-5p
Species: Rattus norvegicus
Database: miRDB v6.0
Method: targets predicted by MirTarget, scored from 50 to 100; a score above 80 is most likely real

Predicted targets, score 80 to 90 (30):
- C12h12orf43 (similar to human chromosome 12 open reading frame 43)
- Ankrd44 (ankyrin repeat domain 44)
- Gfpt2 (glutamine-fructose-6-phosphate transaminase 2)
- Abr (ABR activator of RhoGEF and GTPase)
- Rsbn1 (round spermatid basic protein 1)
- Slc2a2 (solute carrier family 2 member 2)
- Lsm1 (LSM1 homolog, mRNA degradation associated)
- Bub1 (BUB1 mitotic checkpoint serine/threonine kinase)
- Neurod1 (neuronal differentiation 1)
- Ebf1 (EBF transcription factor 1)
- Myf6 (myogenic factor 6)
- Myef2 (myelin expression factor 2)
- Aarsd1 (alanyl-tRNA synthetase domain containing 1)
- Actc1 (actin, alpha, cardiac muscle 1)
- Ctcf (CCCTC-binding factor)
- Mrpl55 (mitochondrial ribosomal protein L55)
- Nsmce4a (NSE4A component of SMC5/6 complex)
- Fmo1 (flavin containing dimethylaniline monoxygenase 1)
- Pard3 (par-3 family cell polarity regulator)
- Hbp1 (HMG-box transcription factor 1)
- Cdca4 (cell division cycle associated 4)
- Nkiras1 (NFKB inhibitor interacting Ras-like 1)
- Ube2j2 (ubiquitin-conjugating enzyme E2, J2)
- Adgre5 (adhesion G protein-coupled receptor E5)
- Zdhhc5 (zDHHC palmitoyltransferase 5)
- Dsc2 (desmocollin 2)
- Wls (Wnt ligand secretion mediator)
- Spag1 (sperm associated antigen 1)
- Wdr26 (WD repeat domain 26)
- Tssk2 (testis-specific serine kinase 2)

Predicted targets, score 90 to 100 (14):
- Atl2 (atlastin GTPase 2)
- Atp9b (ATPase phospholipid transporting 9B)
- Ccng1 (cyclin G1)
- Mafg (MAF bZIP transcription factor G)
- Map3k8 (mitogen-activated protein kinase kinase kinase 8)
- Mapk8 (mitogen-activated protein kinase 8)
- Mtdh (metadherin)
- Plac8 (placenta associated 8)
- Ralbp1 (ralA binding protein 1)
- Rasgef1c (RasGEF domain family, member 1C)
- Rasl12 (RAS-like, family 12)
- Sema3d (semaphorin 3D)
- Sgk1 (serum/glucocorticoid regulated kinase 1)
- Zbtb39 (zinc finger and BTB domain containing 39)

Transcript models since retired from RefSeq, score 80 or more (2):
NM_001134361, NM_173098
